cellular response to magnetism
Mus musculus, Gene Ontology annotations

Any process that results in a change in state or activity of a cell (in terms of movement, secretion, enzyme production, gene expression, etc.) as a result of a magnetic stimulus.

Identifier: GO:0071259
Synonyms: cellular response to magnetic stimulus
Parent terms: is a response to magnetism; is a cellular response to abiotic stimulus
Aspect: biological process
Evidence codes: IEA electronic annotation

Genes annotated directly (1):
- Ascl1 (achaete-scute family bHLH transcription factor 1): involved in, IEA
